TNF related apoptosis inducing ligand (TNFSF10)
Therapeutic Target Database, clinical trial target

Gene: TNFSF10
Synonyms: Tumor necrosis factor ligand superfamily member 10; TRAIL; TNF-related apoptosis-inducing ligand; Protein TRAIL; CD253; Apo-2L; Apo-2 ligand; APO2L
Class: Cytokine: tumor necrosis factor
Function: Induces apoptosis. Its activity may be modulated by binding to the decoy receptors TNFRSF10C/TRAILR3, TNFRSF10D/TRAILR4 and TNFRSF11B/OPG that cannot induce apoptosis. Cytokine that binds to TNFRSF10A/TRAILR1, TNFRSF10B/TRAILR2, TNFRSF10C/TRAILR3, TNFRSF10D/TRAILR4 and possibly also to TNFRSF11B/OPG.

Drugs by highest clinical status
Phase 1: Ad5-TRAIL (modulator); DA-3607 (binder); ABBV-621
Terminated: Nimesulide (modulator)
